positive regulation of supramolecular fiber organization (GO:1902905)
Homo sapiens, miEAA, GO Annotations indirect mature

microRNAs (15):
hsa-miR-1911-3p hsa-miR-505-5p hsa-miR-3620-5p hsa-miR-4259 hsa-miR-4437 hsa-miR-4537 hsa-miR-634 hsa-miR-1587 hsa-miR-4670-3p hsa-miR-92b-3p hsa-miR-3147 hsa-miR-4733-3p hsa-miR-4674 hsa-miR-1226-3p hsa-miR-8060
